Organism: Homo sapiens
Source: Harmonizome dataset TargetScan Predicted Nonconserved microRNA Targets
Set type: microRNA
Association: target gene-microRNA associations predicted using nonconserved miRNA seed sequences
Measurement: association by computational motif search

Genes (523):
MBOAT7, ZNF510, TRIM13, TMTC3, ZHX1, PNMA1, TMEM182, MSMO1, ESCO1, HTR3A, TPD52L3, HDAC11, TYRO3, PLPP6, TMEM183BP, CTAGE1, COL21A1, RTKN2, TMIE, BCO1, VPS4B, GAB4, MPIG6B, MRPL11, CENPA,
PLEKHA5, CHIT1, SLCO1B1, FCRL5, IFT54, PI4KB, SMIM8, TRAF6, CIMAP2, ATP6V0D1, CEP152, CARM1, CCDC34, RPL10, GRWD1, KRTAP5-7, ZNF100, RINL, MLLT11, VANGL1, COL4A6, HNRNPU, ZC3H7B, VMA22, ARAP1,
RBFOX1, CENPO, PRSS12, COL4A1, LMAN2, ZMPSTE24, LIM2, NCAPH, SLC34A2, SLC7A6, CSF3R, DFFB, TMEM106C, DDIT4L, DYSF, FBF1, TMEM74, IMP3, FCRL1, BAG5, POLR1D, DKC1, SFXN2, TBC1D26, POF1B,
ARHGAP42, ADORA3, KLRG2, AZGP1, ICMT, SPINK1, SULF2, FGD5, DRP2, ZNF19, LGALS9, ADCYAP1, KDELR3, CCDC7, RCN1, TCL1A, NLRC3, KRT7, SOWAHA, MRPS14, ABHD14B, LGALS9C, SEC14L4, PEX3, TMEM183A,
PDE1C, VWA8, CNIH3, MS4A1, STPG4, C1GALT1, NYX, SASH3, STARD8, ARVCF, AURKA, MAGEB2, ASPH, TLX1, ITGA10, CBARP, VCAN, CLEC6A, TOR1AIP2, CALR, PLD1, NDST2, RAB3B, RECQL5, TMEM169,
LPIN3, GARRE1, BACE2, PCYT1B, CEACAM6, LNX2, CFAP97, C10orf90, ZNF581, LRBA, ZNF648, NLRP1, B3GNT6, GLOD4, MOBP, APH1A, HOOK2, PHF20L1, MAP1LC3B, TGM4, KIAA1328, TCOF1, DNASE2B, TAB1, GJA1,
HDAC3, MED12L, KRTAP5-4, ZNF835, PARD6G, SPRYD3, ZNF671, PIK3R3, MTCH1, RHCE, ITGB1BP1, DLD, PCSK9, CDCP1, RHD, ZNF341, CBFA2T3, MYBPH, TERT, ANOS1, PPIL2, RBCK1, DDB1, SRL, GAL3ST4,
SEPTIN8, MBD1, SYN3, PLEKHG4B, FARP2, PLEKHG5, PGAM5, ERBB3, LHFPL4, SPDYE3, SPDYE1, SPDYE5, RAX, DGCR8, FAM174B, CD99L2, RD3, CRIM1, TIMM22, ZXDA, BPIFB2, CPA4, EXOC6, SPCS3, BAP1,
TMEM141, ZBTB38, BEGAIN, COL26A1, CPNE5, PAK6-AS1, ARHGEF10L, AMER2, GDI2, CHST15, FERMT2, TBC1D25, PRR18, SH3BP4, JMJD6, PDLIM2, EIF4ENIF1, CASP9, RAD21, SPDYE4, SPRYD4, ZNF770, MOSPD2, RBM27, SLC39A9,
MCHR1, CFAP184, ATG12, SPDYE6, P4HA3, AVPR2, PDE7B, DDRGK1, SPINDOC, DAB2IP, DIP2A, RTN4IP1, TMEM229B, CYP2U1, MAN1B1, DIPK1A, ZNF221, SPDYE2, KLHDC7B, HHIPL1, CLPB, SPDYE2B, ITGB3, DHRS12, TMEM52B,
KRT38, YEATS2, GAL3ST3, CDC25B, PTPN3, SLC12A4, ZDHHC22, FKBP10, NRL, SEZ6L2, ITGAX, SMG9, AFAP1L2, SIX6, LEPROT, POLR3A, GABRB3, EFHC1, PLSCR1, PPTC7, SHOX, GFOD2, ITPKC, CEP19, SCARB1,
SLC39A6, YAF2, SPTBN1, TRIM36, ORAI3, TRIM56, EDAR, HJURP, CSTPP1, CRYBG1, VPS33A, RBPMS2, IDI1, C15orf62, FSTL4, OBSCN, MAFF, COG3, NRSN2, MMUT, PHACTR2, GGA1, MFSD1, IGF1, POP7,
JMJD4, WDHD1, ZDHHC3, TAF4, SLC25A47, VPS13C, CRTAP, ENDOU, RAPGEF3, ARHGAP1, FOXRED1, MAPK3, SORCS2, ZMIZ1, CCDC74B, TMEM179, SCARF2, TM7SF3, NMT1, PNPLA1, DPY19L1, DCAF1, SCAMP4, PRKN, MAP3K2,
COX11, ACAN, QTMAN, CCDC74A, ZFYVE27, EIF4EBP2, RPH3A, RIOK2, BORA, SRCIN1, TENT4A, ZNF436, MAP3K21, SNRPE, KCNE3, LAT, TCEANC, C1orf21, HHAT, GRHL2, MDFIC, ZNF346, PAK5, PTPRJ, WDR18,
SMLR1, RILPL2, ABHD12, SPACA4, S100B, CCR1, CDPF1, SLAMF7, MMP25, ELP3, CDAN1, TAB3, ZNF146, THAP3, PITPNM3, EDNRB, NCKAP5, DSG4, ACTR1A, LDLRAP1, RPL27A, C19orf44, RPS23, XKR5, CDX2,
THUMPD3, RBBP5, CASP2, CPM, SEMA7A, ERO1A, TARDBP, ANXA11, STPG1, ZNF124, PIN4, MPI, MDH1B, RASSF4, DCC, WDCP, FBXO41, TAS2R1, SLC43A3, MAPK7, CNKSR3, A1CF, SNTB2, ALDH1A3, NHERF2,
GBP7, NRXN2, CYLD, DNM2, SLC39A7, SYK, SLIT1, LGR6, DENR, MRPS23, UBLCP1, ROM1, RGN, TMEM100, ACAT1, FSD1L, FANCG, IDE, SPTBN4, REEP4, LOC100507462, TUBB4A, AGPAT3, METRNL, DISC1,
MRRF, TRNAU1AP, VAMP1, GLIPR2, PTAR1, LIN54, PIAS3, EDA, HCP5, ACYP1, LATS1, BCL6B, ULK1, CBX6, ZNF528, CRTAC1, UQCC6, SLC25A15, MPHOSPH8, CEP170B, BRF1, BRF2, ASIC1, ZNF41, HGSNAT,
PCSK7, CDR2, KCP, FAM156B, FAM156A, IFNGR2, TEP1, SSPN, RHOV, RHOJ, CNN3, PCARE, RCVRN, TMEM119, TMEM154, CSF2RB, GATC, TMEM62, RSL1D1, LZTFL1, PHEX, SLC5A1, TMBIM4, NUDT18, ADM2,
TRIM50, CPNE4, MAT1A, DNAJB12, TPCN2, IP6K2, CD1A, ZBTB33, AKR1B15, RIPPLY3, NPAP1, RPA1, SRP19, GLT8D1, SGSH, ATP2B4, SAMD4A, PUDP, GALM, ARHGEF11, TMPRSS15, EMC1, CLDN12, TNS4, CDC6,
ADIPOQ, RFPL4B, TIAM1, CYCS, ZBTB20, EARS2, ZNF75D, TSPYL4, NDOR1, NAP1L2, C8orf34, SLC25A25, JCAD, MUC13, DCAF5, GTPBP2, CMTM4, SIGLEC12, GOLGA6L6, ZNF880, GOLGA6L1, TMCO4, SASH1

Set: hsa-miR-4650-5p
Link: http://www.targetscan.org/cgi-bin/targetscan/vert_70/targetscan.cgi?mirg=hsa-miR-4650-5p
